TMEM144 (Homo sapiens): relations recorded in curated interaction databases

TMEM144 interacts with ADRB2 (IntAct/BioGRID) [PMID 28298427]; AQP6 (IntAct/BioGRID) [PMID 32296183]; DDX39A (BioGRID) [PMID 32393512]; FFAR2 (IntAct/BioGRID) [PMID 32296183]; HERPUD2 (IntAct/BioGRID) [PMID 32296183]; HNRNPL (BioGRID) [PMID 28611215]; SSMEM1 (IntAct) [PMID 32296183]; TIMMDC1 (IntAct/BioGRID) [PMID 32296183]; TMEM237 (IntAct/BioGRID) [PMID 32296183].